# Low Back Pain

Organism: Homo sapiens
Source: DisGeNET, all sources
Class: Sign or Symptom

Score 0.3 or more (2):
- PLAT (plasminogen activator, tissue type)
- SPARC (secreted protein acidic and cysteine rich)

Score 0.1 to 0.3 (9):
ABCD1, FAS, NAB2, HTRA1, ALDH18A1, SPAST, STAT6, TBX6, HSPB8

Score below 0.1, mostly text-mined (77):
NGF, IL1B, LBP, TNF, IL6, CALCA, COMT, IL1A, CXCL8, LEP, BDNF, CASP9, CRP, NUBP1, CCL2, TP63, COASY, EMSLR, ACR, ACP5, ACAN, AMH, BMP3, TSPO, CASP1,
CAT, CD6, DNMT3B, NR3C1, IL1RN, IL6ST, MMP1, MMP9, OPRM1, FURIN, PPARG, PTGS2, RARRES2, RASA1, RHAG, RTN1, CCL4, SMS, TAC1, TLR4, TP53, VDR, ZNF35, GDF5, PER2,
MSC, ZFYVE9, ADAMTS4, ADAMTS3, GDF15, RGS6, SEMA3A, FST, ADAMTS5, SPEN, MCF2L2, SIRT1, PES1, TSKU, F11R, MARCHF1, PACC1, ITLN1, RTN4, DNAJC5, LCS1, SPECC1, NLRP3, SLCO6A1, COPD,
CISD3, MIR204

UMLS: C0024031
